Organism: Homo sapiens
Source: miEAA, miRTarBase mature

microRNAs (5):
hsa-miR-145-5p, hsa-miR-202-3p, hsa-miR-203a-3p, hsa-miR-222-3p, hsa-miR-526b-3p

microRNA set: MMP1
